Cell type: Rmtg, Brain
Species: Mus musculus
Database: singleCellBase
Papers: Molecular Fingerprint and Developmental Regulation of the Tegmental GABAergic and Glutamatergic Neurons Derived from the Anterior Hindbrain
Tissue: Brain

Markers, PMID 33053343 (3):
- Foxp1 (forkhead box P1)
- Sox14 (SRY (sex determining region Y)-box 14)
- Sox2 (SRY (sex determining region Y)-box 2)
